Organism: Rattus norvegicus
Source: Gene Ontology annotations
Aspect: biological process
Further genes annotated only to more specific terms: 1877
Evidence codes: IEA electronic annotation

Genes annotated directly: involved in, IEA (30):
Prkca, Stat3, Epas1, Csf1r, Runx2, Hif1a, Isg15, Ager, Pik3cd, Lck, Il34, Irf4, Ghrhr, Tradd, Pdgfrb, Cd40, Bmp10, Runx3, Ccn1, Ereg, Malt1, Bmp2, Tek, Bmp7, Pdgfra,
Zbtb16, Lif, Runx1, Emilin2, Prkcb

GO term: positive regulation of multicellular organismal process
Any process that activates or increases the frequency, rate or extent of an organismal process, any of the processes pertinent to the function of an organism above the cellular level; includes the integrated processes of tissues and organs.
Identifier: GO:0051240
Synonyms: up regulation of multicellular organismal process; up-regulation of multicellular organismal process; upregulation of multicellular organismal process
Parent terms: is a positive regulation of biological process; is a regulation of multicellular organismal process
Regulates: positively regulates multicellular organismal process
Child terms with annotated genes: positive regulation of cytokine production (562); positive regulation of tolerance induction (12); positive regulation of glomerular filtration (4); positive regulation of epithelial to mesenchymal transition (61); positive regulation of very-low-density lipoprotein particle remodeling (3); positive regulation of lipoprotein particle clearance (7); positive regulation of muscle hypertrophy (55); positive regulation of muscle adaptation (12); positive regulation of nervous system process (59); positive regulation of heat generation (14); positive regulation of gonadotropin secretion (10); positive regulation of neurotrophin production (2); positive regulation of mammary gland epithelial cell proliferation (8); positive regulation of tissue remodeling (11); positive regulation of leukotriene production involved in inflammatory response (1); positive regulation of renal sodium excretion (3); positive regulation of multicellular organism growth (41); positive regulation of embryonic development (23); positive regulation of hair cycle (2); positive regulation of keratinocyte differentiation (24); positive regulation of ossification (65); positive regulation of bone resorption (27); positive regulation of vasoconstriction (59); positive regulation of muscle contraction (57); positive regulation of photoreceptor cell differentiation (2); positive regulation of organ growth (74); positive regulation of behavior (49); positive regulation of muscle organ development (25); positive regulation of coagulation (31); positive regulation of cell activation (374); positive regulation of corticotropin secretion (9); positive regulation of hair follicle development (12); positive regulation of nervous system development (366); positive regulation of respiratory burst involved in inflammatory response (2); positive regulation of ovulation (2); positive regulation of penile erection (11); positive regulation of digestive system process (19); positive regulation of cartilage development (33); positive regulation of branching involved in lung morphogenesis (3); positive regulation of cardiac endothelial to mesenchymal transition (2); positive regulation of adiponectin secretion (3); positive regulation of mucus secretion (12); positive regulation of hepatocyte differentiation (3); positive regulation of high-density lipoprotein particle assembly (3); positive regulation of kidney development (11); positive regulation of branching involved in ureteric bud morphogenesis (22); positive regulation of chylomicron remodeling (1); positive regulation of animal organ morphogenesis (42); positive regulation of cold-induced thermogenesis (104); positive regulation of transport across blood-brain barrier (1); positive regulation of amyloid-beta clearance (7); positive regulation of relaxation of muscle (5); positive regulation of trophoblast cell migration (7); positive regulation of lung ciliated cell differentiation (3); positive regulation of stem cell population maintenance (15); positive regulation of sperm capacitation (2); positive regulation of lens fiber cell differentiation (2); positive regulation of bone development (2); positive regulation of fear response (12); positive regulation of lactation (20)
